Organism: Mus musculus
Source: miEAA, GO Annotations indirect mature

microRNAs (34):
- mmu-miR-105
- mmu-miR-1194
- mmu-miR-129-1-3p
- mmu-miR-129-2-3p
- mmu-miR-150-5p
- mmu-miR-1896
- mmu-miR-24-3p
- mmu-miR-291a-3p
- mmu-miR-291a-5p
- mmu-miR-291b-5p
- mmu-miR-294-3p
- mmu-miR-295-3p
- mmu-miR-302a-3p
- mmu-miR-302b-3p
- mmu-miR-302d-3p
- mmu-miR-3064-5p
- mmu-miR-3085-3p
- mmu-miR-3087-3p
- mmu-miR-30a-5p
- mmu-miR-30b-5p
- mmu-miR-30c-5p
- mmu-miR-30d-5p
- mmu-miR-30e-5p
- mmu-miR-3106-5p
- mmu-miR-3110-5p
- mmu-miR-3470b
- mmu-miR-3471
- mmu-miR-384-5p
- mmu-miR-5101
- mmu-miR-5125
- mmu-miR-5127
- mmu-miR-546
- mmu-miR-653-5p
- mmu-miR-713

microRNA set: serotonin secretion (GO:0001820)
